HNF1B (HNF1 homeobox B)
Homo sapiens, ChEA3 tissue library, breast

Content: genes co-expressed with the factor in samples of this tissue

Co-expressed genes (300):
TRIM71, FGF18, ASRGL1, PAX2, B3GALT1, RP11-53M11.5, HOXA10, ARSL, MSX1, IL5RA, FZD5, CACNA1E, ITM2C, CHST9, COL26A1, HMGA2, MTNR1A, TRPC6, SLC12A3, TNNC1, SMAD6, DAB1, DLX6, ALDH1A1, HNF4A,
SOX17, ARID3A, MGAT3, CDH17, PDPN, RP11-15B24.5, HOXA10-HOXA9, GPLD1, PGBD4, C10orf67, RHEX, OPRK1, USP44, MRO, ABC7-42418200C9.1, LEFTY1, GPC3, PPIL6, GLIS3, DNAJB5P1, TBR1, CCDC200, DAPK1, BCORP1, RP11-507M3.1,
ALG14, ZNF99, RAB3B, HDAC9, GCM1, ID4, SVOP, PAX8, CRB2, PAX6, SCLY, SLC3A1, IGF2BP1, FFAR4, CNGB1, RP11-11A9.1, ELAVL3, PDE11A, GPR35, CDKL1, PRSS35, EMX2, FKBP9P1, LRRC36, SEMA3D,
CRPPA, CTD-2369P2.10, RPS3AP46, ZDHHC8BP, HMGN1P14, AC068044.1, ZNF333, RP13-644M16.5, CST2P1, RP11-93O17.2, RP11-503N18.5, RPS2P45, RFX4, CELF5, PTGIR, KLLN, GPALPP1, CACNA1A, CAGE1, PCDHB1, OLA1P2, WDR91, DAW1, FHIT, ZNF66,
SPATA17, SLC16A10, YWHAQP5, NUDT6, PCDHGB6, MAS1, NIFKP4, SLC13A4, FOXP2, SYCP3, AC091493.1, LLNLF-187D8.1, POU3F3, CCDC180, MIR9-1HG, SLC36A2, PREX2, VLDLR, RHD, METTL24, GEMIN8P2, ZNF20, SLC29A4P2, RNFT2, CELF4,
AC011233.2, AC016991.1, GCNT4, EYA4, DZANK1, RIPPLY3, MS4A10, RND2, ZNF70, AC008132.13, ABHD1, NOS1, PDZD7, MPP4, AC083899.1, IFT81, RAB2B, AC008686.1, EFR3B, TRIM72, RP11-15G8.1, AMER3, ADRB1, RP11-43P5.1, RP11-807H22.5,
DUOX2, ZNF268, GRM3, LIN28A, ITPRIPL1, NUAK1, SEC63P2, CEP43, MYO3B, CRX, GRIA4, MYH10, FAM76A, ATCAY, RCC2P6, SLC4A1, IYD, RP11-402K9.1, ZFR2, HTATSF1P1, FBXO48, PDCD6IPP2, CYCSP35, AP000648.6, ZNF546,
H2BC26, IL12RB1, PNRC2P1, SYT14, CD3G, ID3, SERAC1, RP11-385M4.2, GBP1P1, TFDP2, PCBD2, RP11-113I24.1, MECOM, CABP1, FGD5P1, CPEB1, DNM1P46, ZNF285, SULT1A1, GALNT9, TFAP4, RP11-108F14.1, AC103563.7, SCUBE1, MYCL,
RP11-109F19.1, DUX4L31, KCTD19, GUCA2B, ZNF688, USP9YP12, RP4-655C5.7, SUZ12P1, ERCC4, NPM1P32, PIAS2, DPP6, USP9YP9, ADAMTS17, MOGAT3, AC010086.5, RP11-441G8.1, SCRG1, MTHFD2P1, AC126407.1, CDY15P, KXD1, HAVCR1, RP11-408E5.8, KCP,
AP000351.1, RP11-366N18.5, ZSCAN5C, MTND3P3, NUTM2B, CTA-21C21.1, ZNF578, LMO3, PLBD1, ZNF280B, ZC2HC1C, RP11-597G23.1, TRBV22OR9-2, AC017019.1, PPM1N, CHRNA4, ANKRD13C-DT, RP11-19P22.3, B3GNT7, NPFFR1, TRIM60P3Y, ENO1P1, USP9YP18, FAM166AP4, EFCAB11,
RP11-148O7.2, SLC51A, AC006335.6, DLGAP5P1, ACVR2B, CTSLP2, KY, KCNMB1, TSPY18P, TSPY19P, USP9YP8, GU182353.5, AC087651.1, TSPY20P, OR8I4P, GOLGA6L9, RP11-160K17.1, ASGR1, ZNF736P4Y, SLC4A5, RBMY2YP, GSTO2, USP9YP30, RP11-213L8.1, RP11-490P13.2,
ABC12-47043100G14.2, AC005042.1, AC006499.9, AC007742.3, AC008622.1, AC008641.1, AC010518.2, AC011380.1, AC012363.1, AC016734.1, AC018902.1, AC022210.1, AC026449.1, AC055866.1, AC069499.1, AC073130.2, AC098784.1, AC104581.1, AC105009.1, AL135842.1, AL138751.1, AL158839.1, AL356135.1, AP001888.1, CDY17P
